Organism: Homo sapiens
Source: Enrichr library Jensen COMPARTMENTS
Set type: proteins located in a subcellular compartment
Resource: http://compartments.jensenlab.org/

Genes (60):
- ABCB4 (ATP binding cassette subfamily B member 4)
- ABCC3 (ATP binding cassette subfamily C member 3)
- ADAR (adenosine deaminase RNA specific)
- ADO (2-aminoethanethiol dioxygenase)
- AFP (alpha fetoprotein)
- ALB (albumin)
- ANPEP (alanyl aminopeptidase, membrane)
- ATP2C1 (ATPase secretory pathway Ca2+ transporting 1)
- CFTR (CF transmembrane conductance regulator)
- CPM (carboxypeptidase M)
- CST8 (cystatin 8)
- CUBN (cubilin)
- DAB2 (DAB adaptor protein 2)
- DPP4 (dipeptidyl peptidase 4)
- DPP7 (dipeptidyl peptidase 7)
- ENTPD2 (ectonucleoside triphosphate diphosphohydrolase 2)
- EPHB2 (EPH receptor B2)
- ETV1 (ETS variant transcription factor 1)
- ETV4 (ETS variant transcription factor 4)
- ETV5 (ETS variant transcription factor 5)
- F13A1 (coagulation factor XIII A chain)
- FGG (fibrinogen gamma chain)
- GGT1 (gamma-glutamyltransferase 1)
- GGT2P (gamma-glutamyltransferase 2, pseudogene)
- GGT5 (gamma-glutamyltransferase 5)
- GLB1 (galactosidase beta 1)
- GP2 (glycoprotein 2)
- GPT2 (glutamic--pyruvic transaminase 2)
- GPX5 (glutathione peroxidase 5)
- GSS (glutathione synthetase)
- GSTP1 (glutathione S-transferase pi 1)
- GUSB (glucuronidase beta)
- INS (insulin)
- KRT13 (keratin 13)
- KRT19 (keratin 19)
- KRT8 (keratin 8)
- LPCAT3 (lysophosphatidylcholine acyltransferase 3)
- LRP2 (LDL receptor related protein 2)
- MSH3 (mutS homolog 3)
- NAGA (alpha-N-acetylgalactosaminidase)
- OGA (O-GlcNAcase)
- PSIP1 (PC4 and SRSF1 interacting protein 1)
- PTH (parathyroid hormone)
- SCGB1D1 (secretoglobin family 1D member 1)
- SCO1 (synthesis of cytochrome C oxidase 1)
- SCT (secretin)
- SEPSECS (Sep (O-phosphoserine) tRNA:Sec (selenocysteine) tRNA synthase)
- SGSH (N-sulfoglucosamine sulfohydrolase)
- SLC22A2 (solute carrier family 22 member 2)
- SLC2A1 (solute carrier family 2 member 1)
- SLC5A1 (solute carrier family 5 member 1)
- SLC5A2 (solute carrier family 5 member 2)
- SLC5A4 (solute carrier family 5 member 4)
- SLC9A8 (solute carrier family 9 member A8)
- SRD5A1 (steroid 5 alpha-reductase 1)
- TFPT (TCF3 fusion partner)
- TLCD3A (TLC domain containing 3A)
- UMOD (uromodulin)
- VPS33B (VPS33B late endosome and lysosome associated)
- XK (X-linked Kx blood group antigen, Kell and VPS13A binding protein)

Gene set: Glutathione hydrolase complex
